Organism: Mus musculus (genes given as human orthologs)
Source: Harmonizome dataset MPO Gene-Phenotype Associations
Set type: phenotype
Association: gene-phenotype associations from phenotyping studies of knockout mice
Measurement: association by various assays depending on phenotype

Genes (104):
- ACVR1 (activin A receptor type 1)
- BMP4 (bone morphogenetic protein 4)
- BMP5 (bone morphogenetic protein 5)
- BTG2 (BTG anti-proliferation factor 2)
- CACNA1S (calcium voltage-gated channel subunit alpha1 S)
- CBX2 (chromobox 2)
- CCN2 (cellular communication network factor 2)
- CDX1 (caudal type homeobox 1)
- CDX2 (caudal type homeobox 2)
- CHRD (chordin)
- CHUK (component of inhibitor of nuclear factor kappa B kinase complex)
- COL10A1 (collagen type X alpha 1 chain)
- COMMD3-BMI1 (COMMD3-BMI1 readthrough)
- CYP26A1 (cytochrome P450 family 26 subfamily A member 1)
- DEAF1 (DEAF1 transcription factor)
- DHRS3 (dehydrogenase/reductase 3)
- DLL3 (delta like canonical Notch ligand 3)
- DMRT2 (doublesex and mab-3 related transcription factor 2)
- E2F6 (E2F transcription factor 6)
- EYA1 (EYA transcriptional coactivator and phosphatase 1)
- FGFR1 (fibroblast growth factor receptor 1)
- FGFR2 (fibroblast growth factor receptor 2)
- FGFR3 (fibroblast growth factor receptor 3)
- FGFRL1 (fibroblast growth factor receptor like 1)
- FLNB (filamin B)
- FOXC1 (forkhead box C1)
- FSTL1 (follistatin like 1)
- GDF11 (growth differentiation factor 11)
- GSC (goosecoid homeobox)
- HOXA3 (homeobox A3)
- HOXA4 (homeobox A4)
- HOXA5 (homeobox A5)
- HOXA6 (homeobox A6)
- HOXB2 (homeobox B2)
- HOXB3 (homeobox B3)
- HOXB4 (homeobox B4)
- HOXB5 (homeobox B5)
- HOXB6 (homeobox B6)
- HOXB8 (homeobox B8)
- HOXC8 (homeobox C8)
- HOXD1 (homeobox D1)
- HOXD3 (homeobox D3)
- HOXD4 (homeobox D4)
- HS2ST1 (heparan sulfate 2-O-sulfotransferase 1)
- HYAL2 (hyaluronidase 2)
- IDUA (alpha-L-iduronidase)
- KAT6A (lysine acetyltransferase 6A)
- KMT2A (lysine methyltransferase 2A)
- LFNG (LFNG O-fucosylpeptide 3-beta-N-acetylglucosaminyltransferase)
- LMO4 (LIM domain only 4)
- LTBP3 (latent transforming growth factor beta binding protein 3)
- MBTD1 (mbt domain containing 1)
- MESP2 (mesoderm posterior bHLH transcription factor 2)
- MLLT3 (MLLT3 super elongation complex subunit)
- MSGN1 (mesogenin 1)
- MTF2 (metal response element binding transcription factor 2)
- MYF5 (myogenic factor 5)
- MYF6 (myogenic factor 6)
- NDC1 (NDC1 transmembrane nucleoporin)
- NELL1 (neural EGFL like 1)
- NKX3-2 (NK3 homeobox 2)
- NPR2 (natriuretic peptide receptor 2)
- PAX1 (paired box 1)
- PCGF2 (polycomb group ring finger 2)
- PDGFRA (platelet derived growth factor receptor alpha)
- PDS5A (PDS5 cohesin associated factor A)
- PGAP1 (post-GPI attachment to proteins inositol deacylase 1)
- PHC1 (polyhomeotic homolog 1)
- PHC2 (polyhomeotic homolog 2)
- PKDCC (protein kinase domain containing, cytoplasmic)
- PPP5C (protein phosphatase 5 catalytic subunit)
- PSEN1 (presenilin 1)
- PSIP1 (PC4 and SRSF1 interacting protein 1)
- RAI1 (retinoic acid induced 1)
- RARA (retinoic acid receptor alpha)
- RARB (retinoic acid receptor beta)
- RARG (retinoic acid receptor gamma)
- RETREG3 (reticulophagy regulator family member 3)
- RING1 (ring finger protein 1)
- RIPPLY1 (ripply transcriptional repressor 1)
- RNF2 (ring finger protein 2)
- RPL38 (ribosomal protein L38)
- RPS7 (ribosomal protein S7)
- SCMH1 (Scm polycomb group protein homolog 1)
- SCN8A (sodium voltage-gated channel alpha subunit 8)
- SEMA3A (semaphorin 3A)
- SF3B1 (splicing factor 3b subunit 1)
- SHH (sonic hedgehog signaling molecule)
- SIX1 (SIX homeobox 1)
- SKI (SKI proto-oncogene)
- SOX5 (SRY-box transcription factor 5)
- SP3 (Sp3 transcription factor)
- SUZ12 (SUZ12 polycomb repressive complex 2 subunit)
- TASP1 (taspase 1)
- TBX1 (T-box transcription factor 1)
- TBX15 (T-box transcription factor 15)
- TBX6 (T-box transcription factor 6)
- TBXT (T-box transcription factor T)
- TENM4 (teneurin transmembrane protein 4)
- TSHZ1 (teashirt zinc finger homeobox 1)
- TWSG1 (twisted gastrulation BMP signaling modulator 1)
- WFIKKN1 (WAP, follistatin/kazal, immunoglobulin, kunitz and netrin domain containing 1)
- WNT3A (Wnt family member 3A)
- WNT9A (Wnt family member 9A)

Set: abnormal cervical vertebrae morphology
any structural anomaly of any or all of the seven bony segments of the spine located anterior to the thoracic vertebrae and caudal to the skull (Mammalian Phenotype Ontology, MP_0003048)
Link: http://www.informatics.jax.org/searches/Phat.cgi?id=MP:0003048
